Phenotype: small molecule transport: increased (glucose)
Species: Saccharomyces cerevisiae S288C
Database: Saccharomyces Genome Database phenotype annotations
Parent terms: is a small molecule transport: increased

Genes whose perturbation gives this phenotype (1):
- HXT4 (hexose transporter HXT4): overexpression, classical genetics PMID:7982576
